# POU5F1-19796622

Organism: Mus musculus
Source: Enrichr library ESCAPE
Set type: gene sets from embryonic stem cell studies: binding targets, perturbation responses, interactions and screen hits
Resource: http://www.maayanlab.net/ESCAPE/

Up-regulated or higher (1251):
1110020A21Rik, 1110032F04Rik, 1110036E04Rik, 1700001F09Rik, 1700003E24Rik, 1700016D18Rik, 1700016P03Rik, 1700024G13Rik, 1700025G04Rik, 1700030M09Rik, 1700038P13Rik, 1700045I19RIK, 1700057H21Rik, 1700123M08Rik, 2200002J24Rik, 2210016H18Rik, 2210039B01Rik, 2300002M23Rik, 2310065F04Rik, 2700033N17Rik, 2810403D21Rik, 2810408I11Rik, 2810455D13Rik, 2810455O05Rik, 2810459M11Rik,
3100003L05Rik, 3110083C13Rik, 3830432H09Rik, 4732416N19Rik, 4833447P13Rik, 4921533I20Rik, 4930414N08Rik, 4930422C21Rik, 4930426D05Rik, 4930426I24Rik, 4930428D20Rik, 4930452G13Rik, 4930471G03Rik, 4930542C21Rik, 4930555A03Rik, 4930555G01Rik, 4930556J24Rik, 4930578G10Rik, 4933405L10Rik, 4933414I15Rik, 4933422A05Rik, 4933431E20Rik, 5031410I06Rik, 5031434O11Rik, 5033426E14Rik,
5033430I15Rik, 5330430C04Rik, 5430421B17, 5430440P10Rik, 5830433I10Rik, 5930430L01Rik, 6030407O03Rik, 6030487A22Rik, 6330549D23Rik, 6720422M22Rik, 6720467L15RIK, 6720468P15Rik, 9130008F23Rik, 9230110I02Rik, 9330132A10Rik, 9330133O14Rik, 9330159F19Rik, 9330161L09Rik, 9430019C24Rik, 9430078G10Rik, 9430096G21Rik, 9530046B11Rik, 9530082P21Rik, 9930014A18Rik, A130038J17Rik,
A130086G11Rik, A430108E01RIK, A430108G06Rik, A630001G21Rik, A630012P03Rik, A630081D01Rik, A730011C13Rik, A730041O05Rik, A730098A19Rik, A830052D11Rik, A830073O21Rik, A930006K02Rik, A930017M01Rik, A930024E05Rik, A930037O16Rik, AA388235, Aadac, Aadacl2, Aadat, Abhd13, Abhd3, Ablim3, Acer1, Acp1, Acsl6,
Adad1, Adam10, Adam8, Adamts17, Adamts19, Adamts3, Adamts5, Adgrg1, Adgrg4, Adgrl2, Adgrv1, Adh1, Adh7, Adm, Adpgk, Adra2a, Adra2b, Adss1, Afp, Aggf1, Agtr1a, Agxt, AI646023, AI747448, Aif1l,
Alkal1, Alox5, Alox5ap, Alx1, Amer2, Amz1, Angptl8, Ankrd68, Ankrd9, Ano5, Antxr1, Aox3, Apba1, Apln, Areg, Arfgef1, Arfgef3, Arhgap18, Arhgap22, Arhgap24, Arhgap6, Arhgef3, Arhgef4, Arhgef5, Arid5a,
Arl4c, Armcx2, Armcx3, Arpp21, Arsb, Art1, Asb1, Ascl2, Atoh1, Atp11c, Atp1a4, Atp1b2, Atp2c2, Atp8a2, Atxn1, AU015791, AW011956, B020011L13Rik, B130040O20Rik, B230317F23Rik, B3glct, B3gnt4, B630019K06Rik, B830004H01Rik, B930082K07Rik,
B930099G20, Baalc, Bach2, Bahcc1, Bahd1, Baiap2l1, Baiap2l2, Batf, Batf3, Baz1a, BC016423, BC024137, BC030307, BC066135, BC089491, Bcl11a, Bcl2a1c, Bcl2l15, Bend5, Bend7, Bhlhe22, Bhlhe40, Bicd1, Bmpr1a, Bmpr1b,
Bmyc, Bnip3, Bola1, Boll, Brdt, Brsk2, Bst2, Btn1a1, Btnl9, Btrc, C030027H14Rik, C130089K02Rik, C130098C10Rik, C1ql2, C1qtnf2, C230024C17Rik, C2cd4a, C2cd4d, C430042M11Rik, C730014E05Rik, Ca14, Ca7, Cacna1g, Cacna2d2, Cacnb2,
Cacng6, Calcr, Calcrl, Cald1, Caln1, Camk2d, Cap2, Cpb1, Carmil1, Cask, Castor2, Cbfa2t3, Cblc, Cbll1, Cbln2, Ccdc149, Ccdc177, Ccdc24, Ccdc28a, Ccdc38, Ccdc6, Ccdc82, Cckbr, Ccl19, Ccne2,
Ccr6, Cd200r2, Cd300e, Cd59b, Cd6, Cd79a, Cd8a, Cd96, Cdc14a, Cdc50b, Cdh10, Cdh11, Cdhr4, Cdhr5, Cdkl4, Cdkn1c, Ceacam19, Cebpe, Cenpf, Cfap299, Cfap57, Cftr, Cgn, Chmp1b2, Chn2,
Chrdl1, Chrnb1, Chst1, Chst15, Cib2, Cimap3, Cited4, Cldn1, Cldn23, Cldn3, Cldn4, Cldn6, Cldn7, Clhc1, Clic5, Clvs2, Clxn, Cmpk2, Cnksr3, Cnn1, Cntn1, Cntnap2, Cntnap3, Coch, Col11a1,
Col14a1, Colec12, Comtd1, Coro2a, Coxfa4l2, Cped1, Cpm, Cpne6, Cpne7, Crb3, Crispld1, Crocc2, Cryba1, Crygc, Crygn, Csmd2, Cstad, Ctdspl, Cth, Cthrc1, Ctsc, Ctsm, Ctxnd2, Cxcl12, Cxcl14,
Cxcl5, Cyld, Ahrr, Cyp27a1, Cyp39a1, Cyp4f14, Cyp4f41-ps, Cyp4x1, CYPT8, CYPT9, Cysltr1, Cytl1, D130007H15RIK, D230046O15Rik, D430019H16Rik, D4Ertd681e, D630003M21Rik, D830016K09Rik, D830030K20Rik, Dach2, DBC1, Dbhos, Dbndd1, Dchs1, Dclk1,
Dcn, Ddhd1, Defa5, Defb50, Dennd1b, Dennd2d, Dennd4a, Depdc7, Dexi, Dhcr7, Dhrs3, Disp2, Dlg3, Dlk1, Dll4, Dlx1as, Dlx2, Dlx5, Dlx6, Dlx6os2, Dmrta1, Dnah1, Dnah2, Dnajb3, Dnajb8,
Dnajc28, Dnase1, Dnmt3a, Dnmt3b, Doc2a, Dock10, Dock8, Dock9, Dpp6, Dpy19l1, Dsel, Dsg1b, Dspp, Dtna, Dtx4, Dusp14, Dusp8, Dydc2, Dync1i1, Dzank1, E030013I19Rik, E130006D01Rik, E130201H02Rik, E230012P03, Ebf1,
Ecrg4, Efcab11, Efcab9, Efnb2, Efr3b, Egfl6, Egfr, Egr2, Elk4, Ell2, Ell3, Eln, Elovl3, Emilin3, Eml1, Emx2, Endou, Enkur, ENSMUSG00000068790, Entpd2, Entrep3, Hlf, Epb41, Epha1, Ephb1,
Ephx4, Eppk1, Erbb2, Erv3, Esr1, Evx1os, F2r, F830210D05Rik, Fam110c, Fam131a, Fam131b, Fam13a, Fam13c, Fam162b, Fam171b, Fam181a, Fam217b, Fam219aos, Fam241a, Fam3b, Farp1, Fbxl20, Fbxw14, Fcgbp, Fem1al,
Fezf2, Ffar4, Fgd2, Fgf13, Fgf5, Fgg, Fgl2, Fhip1a, Fhl4, Figla, Fign, Flicr, Flt1, Flt4, Flvcr1, Fnd3c2, Fndc3c1, Foxc1, Foxc2, Foxd1, Foxf2, Foxg1, Fras1, Frmd3, Frmd5,
Frmd7, Fst, Fstl1, Ftcd, Fuca2, Fxyd1, Fyttd1, Fzd6, Gabra3, Gabra4, Gabra5, Gal3st4, Galnt14, Galnt16, Galnt3, Garem1, Gas2, Gast, Gata3, Gata3un, Gbe1, Gcgr, Gdf1, Gdf10, Gdf5,
Ggt7, Ghr, Gja3, Gli3, Glipr1, Glis1, Glra2, Glrb, Glt28d2, Gm10488, Gm11545, GM1467, Gm1604a, GM220, Gm266, Gm5126, Gm52599, Gm5606, Gm5821, Gm5919, Gm6521, GM6617, Gm7160, Gm7898, Gm9927,
Gnao1, Gng12, Gphn, Gpm6a, Gpr137c, Gpr156, Gpr173, Gprasp3, Gprin2, Gpsm1, Greb1, Grhl1, Gria3, Grik4, Grin3a, Grip1, Grk3, Gsap, Gtf2a1l, Hapln4, Has2, Has2os, Hbb-bh1, Hbq1a, Hecw2,
Hes2, Hhipl1, Higd1a, Higd1b, Hivep1, Hivep2, Hjv, Hmgcll1, Hmgn5, Hmx3, Hoxa9, Hoxc6, Hoxc9, Hoxd1, Hoxd13, Hrc, Hrh3, Hrtfm1, Hs3st4, Hsbp1l1, Hsd17b7, Hspa1b, Hspa4l, Htr1b, Htr3a,
Htr5b, Id1, Id2, Id4, Ifng, Ifrd1, Ift70a1, Igdcc4, Igf2os, Igfbp1, Igfbp5, Igh-VX24, Igkv8-31, Igsf1, Igsf10, Igsf11, Iho1, Ikzf1, Il10, Il12rb1, Il15ra, Il17re, Il18, Il1rap, Il20ra,
Il7r, Ildr2, Inka1, Insm1, Insr, Iqgap2, Irf6, Irgm2, Irs3, Irs4, Irx3, Irx5, Isl1, Isl2, Ism1, Itga1, Itga8, Itgb3bp, Itgb6, Itih5, Itpripl2, Jakmip2, Jam3, Jchain, Jph1,
Jph2, Kank1, Katnal2, Kcna1, Kcna6, Kcne5, Kcnf1, Kcng1, Kcng3, Kcnip3, Kcnj3, Kcnj9, Kcnk1, Kcnq4, Kcns2, Kcnt1, Kctd12b, Kctd16, Kdm4c, Kdm4d, Kdm6b, Kif17, Kif1a, Kif21a, Kif27,
Kif6, Kis2, Kiss1r, Klhl23, Klra20, Klra7, Kremen2, Kynu, L3hypdh, Lacc1, Lag3, Lama4, Lancl3, Lats1, Lcn8, Ldb2, Ldoc1, Lgals7, Lgr5, Lhx1, Lhx2, Lhx9, Lif, Lmbrd2, Lmo2,
Lmo4, LOC432961, Lpcat2, Lpin1, Lpp, Lratd2, Lrp4, Lrrc10, Lrrc3, Lrrc4, Lrrc51, Lrrc63, Lrrc8e, Lrrn1, Lsm11, Ltc4s, Ly6g6f, Lyl1, Lypd1, Lypd3, Lypd6, Lypd6b, Lysmd3, Macrod2, Mafb,
Mageb11, Mal2, Maml3, Man2c1os, Map3k15, Map7d3, Mapre2, Mark1, Marveld2, Marveld3, Masp1, Mast4, Matcap2, Matn3, Matn4, Mcc, Mcoln3, Mef2c, Meg3, Mei1, Mei4, Meioc, Meis1, Meis2, Mertk,
Mex3b, Mfap2, Mfsd2a, Mfsd6, Mgst1, Miat, Mir670hg, Mmd, Mmel1, Mnx1, Mob3b, Mos, Mospd1, Mpdz, Pfn2, Mplkipl1, Mpp3, Mpp4, Mpped1, Mrc2, Mrln, Ms4a4b, Ms4a4d, Msl3, Mst1r,
Msx1, Mthfd2l, Mycbpap, Myo1d, Myocd, Myoz3, Narf, Nat8, Nat8f2, Nbeal1, Ndp, Neurod5, Nfe2l3, Ngp, Nhs, Nkain3, Nkd1, Nkd2, Nkpd1, Nkx3-1, Nlrp10, Nlrp4c, Nmu, Npas1, Npc1l1,
Nphp3, Npr3, Nptxr, Nr1h3, Nr1i3, Nr2e3, Nr2f1, Nr3c1, Nr4a2, Nrep, Nsd3, Nsg2, Nt5dc1, Nt5e, Nudt15, Nudt7, Nxf2, Nxpe3, Nxpe4, Nxph1, Oat, Obi1, Ocln, ODZ3, Ogfrl1,
Olfm1, Olfml2a, Ophn1, Opn4, Oprl1, Or10al2, Or11m3, Or12e10, Or12e13, Or12k8, Or13a19, Id3, Or2r3, Or2y13, Or2y1g, Or2y7, Or4c11c, Or6b13, Or6c208, Or8b101, Or8d1b, Or8h8, Orai1, Ost4, Ott,
Otud7a, Otx1, Ovol2, P2ry2, Padi6, Paip1, Pak3, Pals1, Paqr9, Parp8, Patl2, Pcdh1, Pcdh18, Pclo, Pcsk9, Pde4b, Pde5a, Pdhx, Pdlim3, Pdzk1ip1, Pdzph1, Pdzrn3, Pdzrn4, Penk, Per2,
Pex5l, Pfn3, Pgcka1, Phactr3, Phkg1, Phox2a, Pign, Pik3r3, Pinlyp, Pip4k2a, Pip5kl1, Pkia, Pkib, Pknox2, Plaat1, Plac8, Platr25, Plekhg1, Plekhn1, Pllp, Pls3, Plscr4, Plxna3, Pnlip, Pnma8a,
Pogk, Poglut3, Rbp7, Popdc3, Ppbp, Pphln1, Ppm1e, Ppp1r12b, Ppp1r2-ps7, Ppp1r36, Ppp1r3b, Ppp1r3d, Ppp1r3g, Ppp2r2b, Pramel3a, Prap1, Prdm13, Prdm8, Prickle2, Prkar1b, Prkar2b, Prkce, Prl8a2, Prob1, Prok2,
Prom1, Prom2, Prox1, Proz, Prph2, Prr18, Prrg1, Prrg3, Prss16, Psd3, Pstpip2, Ptchd4, Ptgds, Ptger4, Ptpn18, Ptpn20, Ptpn22, Ptprt, Pum3, Pvalb, Pwwp2b, Pwwp3b, Qser1, Rab15, Rab32,
Rab39a, Rad51ap2, Rasgef1b, Rasgrf2, Rasgrp4, Rasl12, Rassf5, Rassf6, Rbfox1, Rbm46, Rcan2, Rec8, Rem2, Rep15, Rerg, Resp18, Rfpl4b, Rfx4, Rfx6, Rgma, Rgs2, Rgs7bp, Rgs8, Rgs9bp, Ribc2,
Ric3, Rims4, Rassf4, Rnase2b, Rnd3, Rnf128, Rnf144a, Rnf19b, Rnf212, Rnf227, Sag, Ropn1, Rsph10b, Rsph9, Runx1t1, Runx2, Sack1e, Sack1f, Sacm1l, Sall2, Samd4, Samt4, Scai, Scara5, Scg3,
Scn2a, Scrn1, Sdc2, Sdr42e1, Sel1l3, Sema3c, Sema6a, Sema7a, Sephs1, Serpina11, Serpinb9e, Serpinb9g, Sertad4, Sertm1, Sesn3, Sestd1, Setbp1, Setd7, Sfmbt1, Sgce, Sh2d1a, Sh2d3c, Sh3bgrl2, Sh3rf1, Sh3rf2,
Shb, Shisa3, Shoc2, Six3, Slc10a4, Slc11a2, Slc16a11, Slc16a3, Slc17a6, Slc22a28, Slc22a30, Slc22a5, Slc24a1, Slc25a31, Slc25a41, Slc25a53, Slc28a3, Slc2a4, Slc2a6, Slc30a10, Slc35d3, Slc38a5, Slc49a3, Slc5a7, Slc5a8,
Slc67a2, Slc68a2, Slc6a14, Slc6a3, Slc9a2, Slc9a7, Slco3a1, Slitrk3, Slitrk4, Slitrk5, Smarca1, Smarca2, Snai2, Snap29, Snca, Snx7, Sorbs2, Sort1, Sos2, Sox11, Sox6, Sp8, Spaca1, Spata31d1d, Speer4c1,
Sphkap, Spib, Spin2c, Spink2, Spmip4, Spo11, Spock3, Spon1, Spry3, Spryd7, Sptssa, Spz1, Srek1, Ssbp2, Ssh1, St6galnac5, Stac3, Stamos, Stau2, Stk17b, Stk26, Stk32a, Stk32b, Stox2, Stpg3,
Strip2, Stxbp1, Stxbp5, Susd1, Susd4, Svet1, Svip, Svop, Sycp2, Sycp3, Syndig1l, Synm, Syt12, Syt13, Syt17, Sytl4, Tac2, Tac4, Tada1, Taf7l2, Tafa5, Tal1, Tal2, Tarm1, Tbc1d8b,
Tbkbp1, Tbx15, Tbx18, Tbx21, Tbx22, Tcaf1, Tcf12, Tcf23, Tcim, Tdpoz1, Tdpoz4, Tdrd5, Tdrkh, Tead3, Tent5d, Terb1, Tex12, Tex26, Tfap2a, Tfap2d, Tgfa, Th, Thap2, Thbs4, Thrb,
Tic1, Timm21, Tinagl1, Tlcd3b, Tm6sf1, Tmc7, Tmcc3, Tmed5, Tmed6, Tmeff2, Tmem106a, Tmem114, Tmem141, Tmem144, Tmem184a, Tmem207, Tmem217, Tmem229a, Tmem238, Tmem54, Tmem98, Tnfaip8, Tnfrsf13b, Tnfrsf13c, Tnfrsf22,
Tnfrsf8, Tnfsf13b, Tnnc2, Tnp2, Tox3, Tph1, Tpo, Trank1, Trav13-5, Trav7-4, Treml1, Treml4, Trib2, Trim15, Trim23, Trim46, Trim50, Trim52, Trim61, Trio, Trmt9b, Trpc3, Tsga10ip, Tsga8, Tshb,
Tspan12, Tspan7, Tsx, Ttc12, Ttc21b, Ttc7, Ttc9, Tut4, Txndc17, Ube2b, Ubtd2, Ucp1, Ugt8a, Uhmk1, Ulk2, Unkl, Upk3bl, Usp25, Usp29, Usp9y, Vat1l, Vax2, Vdr, Vil1, Vmn1r227,
Vmn2r42, Vrk2, Vsx2, Vwde, Wars2, Wdr17, Wfdc10, Wfdc6a, Wipf3, Wnt3, Wscd1, Wt1, Xlr, Xlr5c, Zbtb33, Zcchc12, Zcchc13, Zcchc18, Zdhhc14, Zdhhc19, Zfand4, Zfhx3, Zfp109, Zfp120, Zfp202,
Zfp354a, Zfp36l2, Zfp422-ps, Zfp433, Zfp467, Zfp493, Zfp52, Zfp520-ps, Zfp521, Zfp54, Zfp560, Zfp608, Zfp618, Zfp62, Zfp677, Zfp846, Zfp862-ps, Zfp947, Zfx, Zic1, Zic2, Zmat1, Zmynd8, Zswim4, Zswim6,
Zyx

Down-regulated or lower (834):
Nphs1, Ptch1, Cdc42ep4, Rnf125, Rspo2, Clps, Col5a2, Efcab5, Kcns3, Sgms2, Sgo2b, Lama1, Grin2d, Plppr5, Il17b, Slc39a4, Vwf, Plxdc1, Myot, 9430097D07Rik, AU015836, Kcnk5, 4833413E03Rik, GM1354, Itgb7,
Styxl2, Gm4793, Cartpt, Pisrt1, Fam163a, Ripply1, Slc15a1, Rhox6, Sars1, 1700101C01Rik, Kit, Fam169b, Mir124a-1hg, Lpar1, Oplah, 9530091C08Rik, Npr1, Pmch, Fgf18, Ildr1, Lyst, Ccdc185, Extl1, 9230117E06Rik, Pcdha8,
Camk2a, Kcnk16, Zc3hav1, Shpk, Ubtf, BC021614, Lim2, Prune2, Lrrn2, 4930519F16Rik, Crygd, Wdfy2, Il25, Sox2, Teddm3, LOC665276, Msc, Trps1, Hk1os, Tubb3, Kirrel2, 9430027B09Rik, Edn1, Hes3, 4933405E24Rik,
Cspg5, Platr7, Ifit1bl2, Aoah, Jcad, Bmp4, Igf1, Sparcl1, Mov10, Cyp2d11, Mier2, Ube2dnl1, Slc16a5, Neurog3, Hs6st3, Ly6g6d, Adamtsl1, Fam236e, Gck, Brip1, Babam2, Serpinb9b, Raet1a, Atp6v0a4, Fbxo6,
Prg4, Gad1, Hnrnpul2, Frzb, Sun1, Vmn1r239-ps, Gm10244, Mfsd2b, Gm5301, Il34, Rnf213, Tlx2, Dlc1, Or1n1b, Gpr83, Haus6, LOC432488, Tmem64, Vmn1r201, Vmn1r74, Ap3b2, Lmtk2, Ccnd3, Hhip, Parvb,
Tspan17, Samd5, 1700072H12Rik, Cfap74, Fancd2os, Grip2, 1700093J21Rik, Bsn, Hoxc4, Cnga3, BC017612, Dmgdh, Esrrb, A230045G11Rik, Pou4f1, Prss29, Ckmt1, L1Md-Tf30, Crxos, Pygl, GM8799, Serpinb1a, Dock6, AY036118, Ptgs1,
Cpsf4l, LOC433461, Ptov1, Cltb, Khdc3, Pde8a, Ifit1, Pdgfb, Gpx4, Cdrt4, Smarcd3, Krt17, Cdkn1b, Nppa, Trim28, Gjc2, H2bc15, Pdzk1, Or12d2, Cd37, Prdm1, Mcam, Aplp1, Mir142hg, Nid2,
Lctl, 4930483J18Rik, Srrm4os, Nkain4, Krt16, 4930429H19Rik, Jam2, Jak3, Col9a3, Prpf19, Slc44a1, Prrc2c, C8a, Pramel6, Sik1, Kif26a, Ddn, Vsig2, Mras, GM257, Mmp11, EST974366, Ltb, Dnah17, Hesx1,
Zcwpw1, Zfyve1, Cotl1, Tgfbi, Ackr3, Blnk, H1f4, Socs2, Or5an6, Lhx8, Adora1, B230362B09Rik, 4732465J04Rik, Col13a1, Ccdc3, Cylc2, Adamts14, Sema5a, Or4d6, Btnl1, LOC100038746, GM1338, Grid2, Peg12, 4930421P05Rik,
Hpgd, Fabp3, Phf11c, Ccl7, Pepf, Aff1, Klf2, Rmnd5b, Mmrn2, Fez1, 1700037F24Rik, Cyp2b9, Tmprss5, mt-Atp8, Utrn, Mtnr1b, 1700029M20Rik, Npy, Asns, Ly6g6e, Ube2q2l, BC037039, Spic, Serpinb6c, Myl7, Mylpf,
A730018C14Rik, Fxyd4, Macf1, Ptf1a, Cfap144, Triml1, Nfix, Ntn1, Zeb1, C230053D17Rik, Jdp2, Aldh1a7, 1500015L24Rik, Krtap6-1, Tatdn2, Cobl, Sh3pxd2b, Lrrc2, Susd2, Hoxc11, C87679, G6B, Oc90, Rundc3a, Cdc42ep2,
1700025H01Rik, Arhgap27os2, Ugt2b38, Idua, Adipoq, Slc6a8, Kdr, Mief2, 1700006J14Rik, Gm8016, Kcnj12, Pfkp, G0s2, Syt6, Gm839, Zfp462, Olig3, Urgcp, n-THgtg5, Frk, Chchd10, 5730510P18Rik, Dstyk, Hbegf, Slc37a1,
Tfeb, Fgd3, Zbtb38, Onecut1, Afdn, E2f2, LOC73899, Zc3h6, Fam170b, Pecam1, Adgrd1, EG633089, Mks1, SIGLEC5, Ephx2, Eif1ad15, C1qtnf9, 8430430B14Rik, Mok, Cdyl2, Aspscr1, Hoxd11, Gabrg1, Emp1, 9430085M18Rik,
Sh3tc1, 4931420L22Rik, Pcdhac1, Cyp2d26, Gnai2, Meox1, Rpl10a, 1700030A11Rik, Ngfr, Kcnh8, LOC105246914, Slc30a2, Rras, Sema4b, Tex35, Idh2, Rapgef3, Zfp459, LOC432875, Klk1b5, Tdh, Lrrc15, Pax3, Or2bd2, Crygf,
Nfkbid, Capns1, LOC633716, Oas1g, Scaf1, G730013B05Rik, Or5p51, Rfx2, Galnt6, 5330411J11Rik, A830008E24Rik, Sbspon, E130202H07Rik, Kifc5c-ps, Fam81a, Trim47, Myo3a, Scgb1c1, Alox12e, Colec11, Tfpi, E130116L18Rik, Kdelr3, Ptar1, Ptprj,
Nkx2-6, Tnfrsf25, Atxn7l3, Trim25, Or8b3, Slc52a3, MLL2, Prmt8, Prrx1, Col24a1, Gimap7, Etv4, 9530019H20Rik, Fgf10, Epha2, Serpinb6d, Prr5l, 4930405N21Rik, Gabra2, Gsta1, Vmn2r-ps105, Zfp710, Tyro3, Dnajb12, Robo4,
Neurl3, Calml4, C330004M20Rik, Gm867, Lrrc18, Fbxw16, Nrsn2, Dlgap3, Igf2bp2, Kank4, Slc5a4b, 4932429P19Rik, Plcd1, Nrg2, Lix1, Fam234b, Itga11, 0610039H22Rik, Tbc1d10b, Esam, AU017455, Igfals, Ankrd33b, Plekhf1, Sesn2,
Esyt1, Akain1, Arl6ip5, Frat1, Psap, Skor1, Nlrc3, BC051019, Myh13, Klhl35, Myo1f, Gm6754, Ak7, Slc28a2, Cfap206, A730081D07Rik, A930018O16Rik, Pipox, Rcsd1, Hnf1a, Gm94, Or56a3b, Cfap410, Notum, Tfap2c,
Klk1b26, Igll1, Cd38, Itpka, Gabrq, Trh, Gm525, Slc28a1, Oas1d, Smyd1, 8430428J23Rik, Klf4, Gjb4, Slc16a7, 1700003M07Rik, Slc25a39, Ulk1, LOC330599, Dido1, Klk1b1, Pcdha6, Bdkrb2, Lce3b, Tmprss11d, Pou6f1,
Gas2l2, Ston2, Tbx3, Ccl9, A730006G06Rik, Aqp9, Slc25a12, Ccdc154, Klk1b7-ps, Tbc1d9, Gcnt3, 5730596B20Rik, Napsa, Ckmt2, Nanog, Nutf2-ps1, Cfap46, Prokr1, Vstm5, Tmt1b, Gm10283, Rbm24, Inhbb, Ppp1r27, Nfkbie,
Or6f2, Ldlrad2, Raet1b, Nppb, Rmrp, Ifld5, Sec61g, H2bc3, Snord3a, H2ac13, C230040D14, Zfp42, Mymx, Iqgap1, Manba, Rlbp1, LOC433503, Wnt3a, Rusc2, Nkx6-3, D630039A03Rik, Pou5f1, Krt84, Chmp4c, Hpx,
Ttc9b, 4833419E13Rik, Moxd2, Prss42, Fbxo11, Oas1a, Dsc1, Cdh17, Bnc2, Aard, Or6c76b, Lce1i, Kat6b, Cabp2, Nlrp1c-ps, Serpinh1, Ubxn11, Pim1, Liph, Rpp25, Or7g18, Adap1, Cdk5r2, Fcrlb, Gm10760,
4921511I17Rik, Spink1, Snord3b4, Tesc, Cd83, RP23-330D3.5, Ms4a7, Stmn1, Gli2, Nf2, Hmces, Pdk4, Slc47a1, Sidt2, Fgr, Fcgr2b, Slc66a2, Hspb1, G430049J08Rik, Cdv3, Acoxl, Bcl3, Pirt, Psg19, N4bp3,
Gpc2, Myo1g, Edn2, Slc17a9, Rbm47, Tff3, Ripor2, Tubb2b, Atp9a, Nr5a2, H1f1, Ryr3, EG665871, Sema6c, Defb42, Akr1c12, 9130230L23Rik, Piwil2, Prdx1, Tfcp2l1, C030013E06Rik, Ifi44, Gm12866, Gjb1, Itpr3,
Rad23a, Dpp4, Zfp607b, Rasd1, 9430024C03Rik, Gsta3, Hal, Tmsb4x, Osm, Dmtn, Cyp4a30b, Cnpy1, Krt42, Cfap45, Apold1, Gm1070, Acsbg2, Gjb5, C77484, Zfp146, Sall4, Adam34, Chst5, Raly, Abi3,
Mtmr11, LOC622552, Mybl2, Cib4, Tagln3, Slc29a1, Dnajc6, Akr1c13, Cfap161, Rufy3, Ltb4r1, St8sia1, Gnpda1, Usp48, Scgb3a1, Nid1, Vwa5b1, Fbxo15, Ang2, Adrb3, Cyp2s1, Or8k1, 4932435O22Rik, Slc51a, Gprc5a,
Myom2, Apod, 1110006O24Rik, Adgre5, Prrt3, Zc3h12a, Lefty2, Mobp, Pla1a, Rab27a, Or1i2, Cpne5, Itga9, 9230111E07Rik, BC032203, H1f5, Junb, Ccdc70, Dgke, Il6st, Sfrp1, GM6795, Or4c10b, Fbxl7, TPT1P,
Mybpc1, LOC676330, Dusp29, Kat6a, Slc19a3, Cxcl17, Nanos3, Rap1gap2, Zscan5b, Ctnna1, Foxo4, P4htm, Lurap1, Rapgef4, Atf4, Tcra-J, Bcat1, Aspa, 4930465M20Rik, Tet1, Stmn3, Stard8, Tas2r110, Rplp2, Pcdhga8,
Ceacam1, Apol7e, Ceacam2, Mall, Tcea3, Gm5086, Slc29a3, Slco4c1, Pbp2, Erln, GM3120, BC005512, Irak2, Triml2, 6430553K19Rik, Prr14l, Notch4, 4930556M19Rik, H3c13, mt-Nd3, Cwh43, Pla2g4e, Dnai7, Chtf8, Adh4,
Pvt1, Saa2, Il13ra1, Znrf4, Smad9, Tcea2, Gpat3, Ttll6, Gdpd2, Or4g16, 2310043M15Rik, Usp46, Mep1b, Gjb3, Rasd2, Platr28, Ticrr, Gli1, Calcoco2, Tpbgl, Aqp3, Fgf17, Fblim1, Slc6a5, Akr1cl,
Pou4f2, Col9a2, Abcb1a, Rpl18a, Cyp2c40, Cav1, Srxn1, Zp3, Kitl, Map1a, Serpine1, Phf11d, Redrum, Ptch2, GM667, 4930556I23Rik, Twnk, Slc6a7, Klf5, Snora62, Ncam1, Rpl26, Pip4k2b, Stat5a, E030030I06Rik,
4731417B20Rik, Asap3, Tcl1, Ly6g5c, B230206L02Rik, mt-Co3, Mt1, C81452, Klk1b3, Mlh3, Tead1, 1700018M17Rik, Mlana, Ajm1, Taf15, Pax8, Gbp3, Tmem45b, C330004P14Rik, Fat3, Igf2bp1, Gm807, Yes1, BC020535, Zfp747l1,
Rarres1, Cldn11, Ppdpf, Sh3gl2, Minar2, Clnk, A630010A05Rik, LOC545904, Syt10, Spats1, Wfdc18, Mob3c, Vash1, 5830448L01Rik, Scn3a, Grhl3, Rpia, Mreg, Gdf15, Epop, Faap100, Fzd8, Gmnn, Klk1b24, Dtd2,
EG628561, Nkx6-1, Dglucy, Rpl31-ps15, F420015M19Rik, Pramel7, Pappa, Nostrin

Study: PMID:19796622
